Gene list: TG(16:0/20:5(5Z,8Z,11Z,14Z,17Z)/20:2n6)
Species: Homo sapiens
Database: Harmonizome dataset HMDB Metabolites of Enzymes
Link: http://www.hmdb.ca/metabolites/HMDB44572
Set type: metabolite
Association: protein-metabolite associations by manual literature curation
Measurement: association by literature curation

Genes (34):
- APOA1 (apolipoprotein A1)
- APOA4 (apolipoprotein A4)
- APOA5 (apolipoprotein A5)
- APOB (apolipoprotein B)
- APOC3 (apolipoprotein C3)
- APOE (apolipoprotein E)
- CD36 (CD36 molecule (CD36 blood group))
- CEL (carboxyl ester lipase)
- CES1 (carboxylesterase 1)
- CETP (cholesteryl ester transfer protein)
- CPT1A (carnitine palmitoyltransferase 1A)
- CPT1B (carnitine palmitoyltransferase 1B)
- CPT2 (carnitine palmitoyltransferase 2)
- DGAT1 (diacylglycerol O-acyltransferase 1)
- DGAT2 (diacylglycerol O-acyltransferase 2)
- LIPA (lipase A, lysosomal acid type)
- LIPC (lipase C, hepatic type)
- LIPE (lipase E, hormone sensitive type)
- LIPF (lipase F, gastric type)
- LIPG (lipase G, endothelial type)
- LPL (lipoprotein lipase)
- MGLL (monoglyceride lipase)
- MOGAT1 (monoacylglycerol O-acyltransferase 1)
- MOGAT2 (monoacylglycerol O-acyltransferase 2)
- MOGAT3 (monoacylglycerol O-acyltransferase 3)
- MTTP (microsomal triglyceride transfer protein)
- P4HB (prolyl 4-hydroxylase subunit beta)
- PLB1 (phospholipase B1)
- PNLIP (pancreatic lipase)
- PNLIPRP1 (pancreatic lipase related protein 1)
- PNLIPRP2 (pancreatic lipase related protein 2 (gene/pseudogene))
- PNPLA3 (patatin like domain 3, 1-acylglycerol-3-phosphate O-acyltransferase)
- PNPLA4 (patatin like domain 4, phospholipase and triacylglycerol lipase)
- SLC27A1 (solute carrier family 27 member 1)
